RABGGTB (Homo sapiens): relations recorded in MSigDB transcription factor motif sets

RABGGTB has its expression controlled by ESRRA; MAFG; NFE2L1; NRF1.